Organism: Rattus norvegicus
Source: Gene Ontology annotations
Aspect: biological process
Evidence codes: IBA biological aspect of ancestor; IEA electronic annotation; IMP mutant phenotype; ISO sequence orthology; ISS sequence or structural similarity; NAS non-traceable author statement

Genes annotated directly (5):
- Ncf2 (neutrophil cytosolic factor 2): involved in, IMP PMID:27279484
- Alox5 (arachidonate 5-lipoxygenase): involved in, ISS; ISO
- Hvcn1 (hydrogen voltage-gated channel 1): involved in, IEA; ISO
- Ucp1 (uncoupling protein 1): involved in, NAS PMID:20416274; IEA; ISO
- Pikfyve (phosphoinositide kinase, FYVE-type zinc finger containing): involved in, IBA; IEA; ISO

Genes annotated directly: involved in, ISO (4):
- Arg2 (arginase 2)
- Ccn6 (cellular communication network factor 6)
- Slc25a33 (solute carrier family 25 member 33)
- Sphk2 (sphingosine kinase 2)

Further genes annotated to more specific terms (57):
Tlr4 Stat3 Fas Ca3 Mir24-1 Coxfa4l2 Prkn Hdac4 Hspd1 Cyba Cflar LOC134486712 Ins2 Mir24-2 Abcd2 Sirt1 Fyn Cd36 Abcd1 Mir181a2 Grin1 Tlr6 Park7 Mpv17l Mir181a-1
Ptgr1 Adcy10 Rhoa Mir21 Lcn2 Hbp1 Il4 Ppara Adgrb1 Mfn2 Duoxa1 Sod2 Ogt Alox12 Rab27a Mir675 Clcn3 Cd36l1 Eef1a1 Zfp13 Cycs Nox4 Ndufc2 Plcg2 Ctns
Mir140 Hif1a Duoxa2 Slc5a3 Smarca4 Abcb7 Prl

GO term: regulation of reactive oxygen species biosynthetic process
Any process that modulates the frequency, rate or extent of reactive oxygen species biosynthetic process.
Identifier: GO:1903426
Synonyms: regulation of reactive oxygen species anabolism; regulation of reactive oxygen species biosynthesis; regulation of reactive oxygen species formation; regulation of reactive oxygen species synthesis
Parent terms: is a regulation of biosynthetic process; is a regulation of reactive oxygen species metabolic process
Regulates: regulates reactive oxygen species biosynthetic process
Child terms with annotated genes: regulation of hydrogen peroxide biosynthetic process (12); negative regulation of reactive oxygen species biosynthetic process (31); positive regulation of reactive oxygen species biosynthetic process (29)
